Organism: Homo sapiens
Source: miEAA, NPInter mature

microRNAs (7):
hsa-miR-185-3p, hsa-miR-22-3p, hsa-miR-423-5p, hsa-miR-4306, hsa-miR-4644, hsa-miR-4676-3p, hsa-miR-7-2-3p

microRNA set: AC096579.13
